Organism: Saccharomyces cerevisiae S288C
Source: Saccharomyces Genome Database phenotype annotations

Genes whose perturbation gives this phenotype (2):
- ERG6 (sterol 24-C-methyltransferase): null, systematic mutation set PMID:24610064
- PDR1 (drug-responsive transcription factor PDR1): null, systematic mutation set PMID:24610064

Phenotype: resistance to chemicals: decreased (puromycin)
Parent terms: is a resistance to chemicals: decreased
